# adult doublesex aDN neuron

Organism: Drosophila melanogaster
Source: Alliance of Genome Resources curated wild-type expression

Doublesex-expressing neuron of the adult that has its soma in the anterodorsal region of the superior protocerebrum (Lee et al., 2002). There are two of these cells per hemisphere in both males and females (Nojima et al., 2021). In both sexes, their neurites are all ipsilateral, with a medial arbor in the superior medial protocerebrum containing mainly presynaptic sites (Nojima et al., 2021). Lateral arborization, containing mainly postsynaptic sites, is sexually-dimorphic (Nojima et al., 2021). These neurons are glutamatergic (Pavlou et al., 2016).

Genes expressed here (3):
- dsx (doublesex): (adult stage, in situ reporter) PMID:20454565; (adult stage, in situ reporter) PMID:24991959; 2 more
- elav (embryonic lethal abnormal vision): (adult stage, in situ reporter) PMID:27855059
- VGlut (Vesicular glutamate transporter): (adult stage, in situ reporter) PMID:33508219; (adult stage, in situ reporter) PMID:27855059

Identifier: FBbt:00047354
Synonyms: doublesex-expressing anterior-Dorsal Neuron; dsx-aDN; dsx-expressing anterior-Dorsal Neuron
Parent terms: is a supraesophageal ganglion neuron; is a sexually-dimorphic neuron; is a adult brain doublesex neuron; is a adult glutamatergic neuron
